PMC3047474__F2
Homo sapiens, Harmonizome dataset PFOCR Pathway Figure Associations 2023

Innate IgA-inducing signaling pathways (Pathway Figure Optical Character Recognition, )

Study: PMC3047474
Link: https://pfocr.wikipathways.org/figures/PMC3047474__F2.html
Set type: pathway

Genes (7):
- AICDA (activation induced cytidine deaminase)
- MYD88 (MYD88 innate immune signal transduction adaptor)
- IRAK1 (interleukin 1 receptor associated kinase 1)
- TRAF2 (TNF receptor associated factor 2)
- TRAF6 (TNF receptor associated factor 6)
- IRAK4 (interleukin 1 receptor associated kinase 4)
- RUNX3 (RUNX family transcription factor 3)
